Organism: Mus musculus (genes given as human orthologs)
Source: Harmonizome dataset Allen Brain Atlas Adult Mouse Brain Tissue Gene Expression Profiles
Set type: tissue
Association: gene-tissue associations by differential expression of gene across tissues
Measurement: gene expression by in situ hybridization

High expression (414):
ACTBL2, MRGPRX4, PRSS27, PLXNA1, GBP2, KIZ, SEMA3F, MEI1, WDFY1, GABRB2, ANXA1, GIPC2, CARS1, BIRC3, AQP2, FAM3B, EIF4E, EPHB1, HYKK, SPTBN4, IFNA4, SHARPIN, KCNAB3, YEATS4, OR10S1,
LCN6, ATPSCKMT, TNFRSF11A, PAIP1, NHERF4, CXXC4, NUP35, DENND4B, MAB21L1, AGO3, PFAS, RASSF10, LRIG3, KEL, NAPSA, SOX14, KAT2B, FOXRED2, DEPDC1, SMARCD3, PRKD1, PLAC8L1, FAAP24, IQGAP3, ZNF692,
SH2D4A, HJURP, FGD1, ELMOD2, SP1, ZFHX4, LARP6, GIP, LRRC3C, HMGCLL1, TTN, DDIAS, PFKFB1, HNRNPM, ATM, LRRC61, ADAMTS9, PPIL4, MINPP1, PSMB9, CHRNA7, SLC47A1, KIRREL1, PLCXD2, ZNF462,
UBQLN2, ELP6, VSIG10, NAA50, DYDC1, PPP1R35, SLC12A5, PLK5, ZNF169, YARS2, ZNF526, NCDN, MEIS3, BORCS6, SACK1F, SLC10A3, MCUB, TFAP2D, APOH, TRIM50, SMAD6, QTGAL, VAV2, CBLN2, TCF7L2,
SCP2D1, ADAM12, HIF1A, EDN2, VSTM2B, CNTN6, TCEAL7, RASGRP2, SEPTIN1, LITAF, DEPDC1B, S100A14, SCARF2, ARNT, ADAM17, MSRB3, KCNA2, CITED2, PTRH1, HTRA2, TLCD3B, GFOD2, SEMA6A, OTOA, SMC2,
GRIP2, FAM228A, NETO2, PER3, WFDC9, ARHGEF10L, L3MBTL4, UBE2M, COL24A1, LRRC19, CRYBB3, TRIM6-TRIM34, PGAP6, GAMT, RTKN2, SST, KLHL11, CNNM1, CELSR1, ANGPT4, SPRED3, NAXE, CRIP1, NEUROG3, ARID5B,
MECOM, POPDC2, INTS6L, CDKN3, NUBP1, SOX17, RPTOR, LMF1, ZFP91, ATP7B, POLA1, ASGR2, NCF2, ZFHX3, GIMAP6, HAUS7, GFER, NFKB2, ADAD1, IRX2, TRIM37, PEX2, CNTN4, PYGM, SPATA25,
TEX47, SMC1A, RBM34, GULP1, POLM, ANKRD44, TIMM9, KRT16, ZNF787, TYRP1, RECQL, VIRMA, RTP1, DTWD2, SLC37A4, METTL13, SRSF11, WBP2NL, RALGAPA2, SDSL, GIN1, TEX30, MEOX1, GBGT1, POLR3D,
ADGRG6, CRISPLD2, CNTN5, SSB, SEMA7A, SHB, IDI1, SYN3, ARHGAP15, RMC1, NIPA2, SAFB, SLIRP, ACSF3, DHX36, HCN1, PIK3C2G, P2RY14, PIM3, TTBK1, KCNH5, RDH16, LYRM1, SLC27A3, STK24,
RICTOR, FGF17, TRAF4, KIF2C, TMEM94, FAM76A, EMB, NEU3, PHTF1, BPIFB6, MMP27, ABRAXAS1, CACNA1S, CASP8, C3orf62, SLC61A1, TREH, SEMA3B, CATSPERB, ODF1, FBXO4, FGF9, THBS1, TRIM54, MLST8,
MDGA2, ADCY7, SH2D3C, PLXDC1, UNC50, RAB8A, TRIM10, OR2C1, IFT122, PALS2, RPP25, KCND1, C9orf152, COCH, CRYBG1, VEGFA, KRTAP15-1, SH3TC2, SPECC1L, MAN2C1, ECI1, MAFF, TBKBP1, OTX2, BCLAF3,
ZIK1, CAVIN1, INCA1, MSI1, LOXL3, MEI4, ILDR1, GPAM, ADIPOR1, SLC16A1, PAK4, C1R, HOXD1, GPR33, MIEF2, INSC, RAB32, ACBD7, CEBPG, TGFBR3, NDST4, ORC4, C14orf93, TMEM102, CGAS,
DDO, TRAP1, ADARB2, SLC19A3, ZBTB7A, RNF186, SOX6, RDM1, DIAPH1, MEGF11, ACSBG1, CLEC6A, BBS2, BRSK1, IGFBP1, KCNQ4, HVCN1, DCPS, PIGV, RNF113A, PCDHB5, TSEN2, PITX1, FN3K, DAB2,
TSGA10IP, FAABTP, AIP, OR1B1, TMEM132C, TRIM29, NPY, OSGIN2, LAMTOR3, MLLT1, KRABD3, PSMC3IP, CASP2, PEX7, STMND1, ARMCX2, HABP4, FANCB, XPO6, KCNT1, GLI3, PEX5L, OR9Q1, OR3A3, ZSCAN5B,
CYTH3, PCSK6, ZNF335, DDX56, KLHL6, SHC3, PYROXD2, LRFN3, AP4S1, RGL2, SMPDL3B, RUNDC3B, ACAP1, KLF14, NUDT5, AKAP7, AREG, KLB, NDUFAF4, JSRP1, RBP2, RASEF, EXD1, OTUD6B, POLR3GL,
SDF4, ABCF2, CCDC182, CCDC87, SYNDIG1L, PCDHB15, NAT2, FAM221B, FYB1, UBE2E1, UNKL, CCDC126, ZNF426, DNMT3L, MRGPRX3, FITM1, DVL3, B4GALNT2, KLHL1, SPRY4, OR11A1, PPP1R16B, FAM114A2, CDAN1, FABP4,
MMP13, RNF212, TLE2, PAK1, FBXO7, NUDT2, PDGFB, PLA2G2E, EDEM2, CKAP5, PPA2, KIRREL3, LRRK1, LAS1L

Low expression (459):
PCSK4, SPACA1, CAMK1G, RAG1, YAP1, MYO5B, LRP5, TOMM6, ALDH16A1, BAIAP2L2, VMA22, CARM1, GK, DHX30, HGFAC, TOP3B, KIF26A, RNPS1, EXOSC6, CPSF4L, RABL2A, ACTN4, FGD2, ILKAP, TMEM53,
BCAT2, NAB1, PLOD2, OSGIN1, EGLN2, LRRC57, ARHGAP25, PNMA2, C16orf96, TEX22, EXOC7, MGAT1, DCXR, CHCHD5, SMIM8, TRIR, TMEM39B, RPL18A, TMEM205, LARP1, DNAJA4, CNOT6L, SNRNP27, TRMT6, SRMS,
BCL2L2, SNX5, SNORC, RNF121, TRMT5, TMEM248, FGF3, MACIR, KCNJ6, TRAPPC5, EFL1, STK4, RIOX2, MRPL32, MRPL27, HEATR1, PI4K2B, ACTG1, LMAN2L, SRBD1, PGLYRP3, EMILIN2, ARF3, CCDC181, AURKB,
MIA2, ASPM, NUP43, SMC5, MYL6B, RUFY4, GRHL1, FAM53A, YBX1, HOXC9, CNGA1, ELOVL7, DHCR7, GTF3C5, RAB3B, MORN3, ENKD1, SASS6, LMBRD1, GPR82, RPN1, THPO, AP4M1, C19orf47, PROZ,
RMND5B, PAN3, PEX5, GNPNAT1, PRDM9, TRAPPC2L, ATP11B, ISY1-RAB43, CRIM1, BANF2, EIF2B4, NPY2R, ARHGDIA, LIAS, KCNV2, RIN2, TAF4B, LMO7, NAA16, CNOT1, PFDN2, RBM4B, DMRTA1, KCNG3, TSR3,
TMA16, AP3S1, LDLRAP1, MAPK1IP1L, ADAMTS20, THOP1, JMJD8, BARD1, ILF2, TMPRSS12, MMS19, CAAP1, MRPS12, F2, BPIFB1, ACACB, PLBD1, TRHDE, EIF2B2, WBP4, CPA5, RASSF7, C1orf35, FDFT1, EIF3M,
OMA1, ASCC3, ARX, NLE1, G6PC1, FANCG, SLC26A8, GNA14, NOC2L, CLPTM1L, TCEAL5, C3orf38, FBXO8, ARR3, TTR, EXO5, PIP5K1B, RALGPS2, NFU1, ZFAND2B, HOOK3, GPRC5A, PRKAG2, ACVR2B, IFT52,
REXO2, GPX6, ZNF488, IL4, PPFIA2, FGF19, CMPK1, GCC2, MBTD1, SLC45A2, PRLR, NUF2, QTRT1, RFC4, EARS2, ABHD16A, ACADSB, SYT4, GALNT11, CUL7, VPS37C, PUSL1, CRTC2, FABP3, VWA3A,
HAUS8, TARM1, NAA60, FBXO6, DEPDC7, TRAFD1, SEC63, CDC6, ACMSD, VRK2, TXNDC11, TXNDC9, NRP2, IKZF4, PPP2R1B, DOK5, SLCO6A1, FIS1, TP53RK, GASK1A, NTRK3, ACVR1C, WEE2, CDC42BPG, IKZF3,
TLE1, FHAD1, TEX28, SF3A1, SLC22A14, GIMAP8, ABRA, KCNK7, RETREG1, KRT28, MDC1, GALC, CDC42EP2, FGF16, MPDZ, ZNF786, DTNBP1, KAT7, H2BC10, ACP2, EGR4, RPS15, BIRC7, MEP1A, NADSYN1,
ZPLD1, TMEM107, SDR16C5, SLC36A2, VPS13C, EFS, UCP2, AIMP2, MAB21L3, MAB21L2, EMC9, PIBF1, ALDH18A1, COLEC11, NIFK, PECR, DAZ2, ERI1, RRM2, EPHA7, CCDC177, TRPC5, WDR38, ANXA7, PEAK1,
EVI2B, AZIN1, RAB27A, TMEM101, ZFP42, DDN, HAS1, FAAP100, KRT84, ZBTB21, EGF, GALR1, GAS2L3, HOMER2, RPS13, ENTPD5, TSLIG3B, ATP5PD, GLMP, TMEM9B, SPMIP9, SPATA13, POU4F3, MMP17, GLB1L2,
RAB44, GOLGA4, CD226, EPM2AIP1, UGT1A3, RNF167, PRC1, PRPSAP1, PPP2CA, ZNF551, SHROOM1, ENO4, POLR3E, NHP2, POLD2, H1-8, VPS16, ABTB2, SMG5, ACY3, ALS2, PHF23, ZNF410, CRH, ZXDC,
MICAL2, C12orf60, BMP1, DCAF5, IFNE, PWP1, ZDHHC5, MYH4, ABHD5, L2HGDH, SLC35D2, SYT17, BCKDK, CS, CDCA7, TNFRSF8, METTL6, INTS2, PCGF1, PKD1L2, POC1A, SLC25A22, PIK3R4, RNF138, CIDEB,
ZPR1, TARS1, FAH, MPO, AUP1, ABL2, NCSTN, RPL22, NUPR2, TMA7, CDC34, CHRD, CORT, TRPC7, SPATS2, P2RY6, CANT1, SPTLC1, APOL6, RNF224, TRMT1L, POLR2B, RFC2, TSPAN33, ADGRF3,
EIF6, REX1BD, DNAH11, EEFSEC, STK3, TP53INP1, CCDC83, IPO13, ATAD2, TOMM70, ARPC1A, GNG4, TPH1, TERF1, RCCD1, RBM15B, UFSP1, NMB, SERPINA3, PLET1, PRLHR, TAAR5, KERA, REST, RMND1,
SLC13A1, TNK1, WDR47, HRAS, KPNA3, GHRHR, DHRS11, MEF2B, SNX10, TNPO3, TADA2A, XRCC6, POGLUT2, FGF6, GRM2, ZNF474, ASB4, ULBP1, TXNDC5, SOSTDC1, CCS, SAV1, ACER1, TBC1D8B, MED9,
FBXO42, ACAA2, ERCC3, ZNF764, PIERCE2, OR2T1, CASS4, SLA2, TBATA, CFAP68, NUCB2, GABRB1, PAK2, PRELID3B, CMTR1, KCNG1, RAB24, KLHL26, CALML4, ENTREP1, RBBP6, AMDHD2, OR2T8, CCNJ, TMED4,
PDK4, YDJC, ZNF148, DPH7, USP48, BBS1, GPR85, TMEM186, CFAP299

Gene set: Inferior colliculus, central nucleus
